Organism: Homo sapiens
Source: Harmonizome dataset PFOCR Pathway Figure Associations 2024
Set type: pathway
Association: protein-pathway associations extracted from figures in published literature
Measurement: association by literature curation

Genes (8):
ABCA1, ABCB1, ABCC3, ABCC4, CD2, FASN, LAP3, MGST3

Set: PMC11350665__F7
Main biological pathway responses to acute Cd exposure in oysters (Pathway Figure Optical Character Recognition, )
Study: PMC11350665
Link: https://pfocr.wikipathways.org/figures/PMC11350665__F7.html
